Organism: Rattus norvegicus
Source: Gene Ontology annotations
Aspect: biological process
Evidence codes: ISO sequence orthology

Genes annotated directly (3):
- Adarb1 (adenosine deaminase, RNA-specific, B1): acts upstream of or within, ISO
- Gli2 (GLI family zinc finger 2): acts upstream of or within, ISO
- Dcc (DCC netrin 1 receptor): acts upstream of or within, ISO

GO term: spinal cord ventral commissure morphogenesis
The process in which the anatomical structures of the spinal cord ventral commissure are generated and organized.
Identifier: GO:0021965
Parent terms: is a central nervous system projection neuron axonogenesis; part of spinal cord development
